GO term: positive regulation of digestive system process
Species: Rattus norvegicus
Database: Gene Ontology annotations
Description: Any process that increases the frequency, rate or extent of a digestive system process, a physical, chemical, or biochemical process carried out by living organisms to break down ingested nutrients into components that may be easily absorbed and directed into metabolism.
Identifier: GO:0060456
Parent terms: is a regulation of digestive system process; is a positive regulation of multicellular organismal process
Regulates: positively regulates digestive system process
Child terms with annotated genes: positive regulation of saliva secretion (4); positive regulation of hindgut contraction (2); positive regulation of intestinal epithelial structure maintenance (1); positive regulation of pancreatic juice secretion (4); positive regulation of small intestinal transit (2); positive regulation of intestinal absorption (5)
Aspect: biological process
Evidence codes: IDA direct assay

Genes annotated directly (1):
- Crh (corticotropin releasing hormone): involved in, IDA PMID:17234701

Further genes annotated to more specific terms (18):
- Aqp1 (aquaporin 1)
- Cyp8b1 (cytochrome P450 family 8 subfamily B member 1)
- Enpp7 (ectonucleotide pyrophosphatase/phosphodiesterase 7)
- Ghrl (ghrelin and obestatin prepropeptide)
- Ghsr (growth hormone secretagogue receptor)
- Lpcat3 (lysophosphatidylcholine acyltransferase 3)
- Negr1 (neuronal growth regulator 1)
- Npr3 (natriuretic peptide receptor 3)
- Nr1h2 (nuclear receptor subfamily 1, group H, member 2)
- Oxt (oxytocin/neurophysin I prepropeptide)
- Pawr (pro-apoptotic WT1 regulator)
- Ppp3ca (protein phosphatase 3 catalytic subunit alpha)
- Prap1 (proline-rich acidic protein 1)
- Sct (secretin)
- Slc22a5 (solute carrier family 22 member 5)
- Soat2 (sterol O-acyltransferase 2)
- Spink1 (serine peptidase inhibitor, Kazal type 1)
- Tac4 (tachykinin precursor 4)
